Organism: Homo sapiens
Source: Probes & Drugs

Targets (14):
- HTR1A (5-hydroxytryptamine receptor 1A): biochemical pActivity 5.54
- HTR1B (5-hydroxytryptamine receptor 1B): biochemical pActivity 5.54
- HTR1D (5-hydroxytryptamine receptor 1D): biochemical pActivity 5.54
- HTR1F (5-hydroxytryptamine receptor 1F): biochemical pActivity 5.54
- HTR2A (5-hydroxytryptamine receptor 2A): biochemical pActivity 5.54
- HTR2B (5-hydroxytryptamine receptor 2B): biochemical pActivity 5.54
- HTR2C (5-hydroxytryptamine receptor 2C): biochemical pActivity 5.54
- HTR3A (5-hydroxytryptamine receptor 3A): biochemical pActivity 5.54
- HTR3B (5-hydroxytryptamine receptor 3B): biochemical pActivity 5.54
- HTR4 (5-hydroxytryptamine receptor 4): biochemical pActivity 5.54
- HTR5A (5-hydroxytryptamine receptor 5A): biochemical pActivity 5.54
- HTR5BP (5-hydroxytryptamine receptor 5B, pseudogene): biochemical pActivity 5.54
- HTR6 (5-hydroxytryptamine receptor 6): biochemical pActivity 5.54
- HTR7 (5-hydroxytryptamine receptor 7): biochemical pActivity 5.54

Compound: PD046959
